Organism: Danio rerio
Source: FishEnrichr library GO Biological Process 2018
Set type: genes annotated to a Gene Ontology biological process

Genes (10):
impa1, inpp5l, si:ch211-160o17, inpp5kb, inpp5jb, ocrl, impa2, synj1, inpp5b, inpp5ka

Gene set: inositol phosphate catabolic process (GO:0071545)
